Regulator (lncRNA or gene): PAX8-AS1 (PAX8 antisense RNA 1)
Species: Homo sapiens
Database: LncTarD

Positively regulated targets (1):
- PKN2 (protein kinase N2): Papillary thyroid carcinoma, ceRNA(miR-96-5p), cell proliferation(-);apoptosis process(-);; PMID 34745257
